GO term: chitosan binding
Species: Arabidopsis thaliana
Database: Gene Ontology annotations
Description: Binding to chitosan.
Identifier: GO:2001080
Parent terms: is a cation binding; is a carbohydrate derivative binding
Aspect: molecular function
Evidence codes: IDA direct assay

Genes annotated directly (1):
- CERK1 (chitin elicitor receptor kinase 1): enables, IDA PMID:20610395
